DNA ligase IV deficiency
Rattus norvegicus, Alliance of Genome Resources disease annotations

A combined T cell and B cell immunodeficiency that has material basis in a mutation in the LIG4 gene, a DNA ligase, encoding a protein essential for V(D)J recombination and DNA double-strand break (DSB) repair through nonhomologous end joining (NHEJ). Patients present with immunodeficiency and developmental and growth delay.

Identifier: DOID:0060021
Synonyms: DNA Ligase IV Syndrome; LIG4-related disorder; LIG4-related disorders; LIG4 Syndrome
Parent terms: is a autosomal recessive disease; is a combined T cell and B cell immunodeficiency; is a Growth Disorders; is a Craniofacial Abnormalities
Evidence codes: IEA electronic annotation

Associated genes (1):
- Lig4 (DNA ligase 4): implicated via orthology, IEA based on LIG4 (Hsa), Lig4 (Mmu)
